Organism: Danio rerio
Source: Alliance of Genome Resources disease annotations
Evidence codes: IEA electronic annotation

Associated genes (1):
- zc4h2 (zinc finger, C4H2 domain containing): implicated via orthology, IEA based on ZC4H2 (Hsa)

Disease: female-restricted Wieacker-Wolff syndrome
A syndromic X-linked intellectual disability that has material basis in heterozygous mutation in the ZC4H2 gene on chromosome Xq11.
Identifier: DOID:0061015
Synonyms: WIEACKER-WOLFF SYNDROME, FEMALE-RESTRICTED; WRWFFR
Parent terms: is a syndromic X-linked intellectual disability; is a X-linked dominant disease
